Gene list: placental cell line
Species: Homo sapiens
Database: Harmonizome dataset TISSUES Text-mining Tissue Protein Expression Evidence Scores
Set type: tissue
Association: protein-tissue associations from automated text-mining of biomedical literature
Measurement: association by text-mining

Genes (251):
EOLA2 ICAM1 COL18A1 LRRC28 MANEA SLC27A3 TNF KDR NOS3 HNRNPAB VCAM1 LRRC4 RPS24 SEPHS1 TFPI F3 ANXA5 NFKBIA VEGFA HOXB2 STK24 IGFBP7 OCLN DDX46 PRDX2
HNF4G CEP43 ABCF1 IL17F SELE AP4M1 SLC30A5 GPX1 PYM1 PSG6 NHLH1 GPX4 GPX5 EVC ZNF175 MMP9 ERMAP CAV1 TJP1 CHST7 IL1B HGF SMARCAD1 CASP3 SERPINE1
ATR FN1 ATP5PF STK26 ENTPD2 SLC13A4 DDAH2 JUN SLC7A3 FGF11 CD226 TRAPPC10 PLPP1 ITGA3 YRDC CDK5RAP3 HEMGN CADM1 PRDX1 MBTPS1 NFKBIB COL12A1 SET FUT1 HIF1A
TRAF2 SOD2 CMAHP FGF2 CX3CL1 SERF1B SERF1A CXCL8 FGF22 ELP2 SRC ALB ECE1 PPP2R2A SLC7A2 TP53 GPC1 TRIM22 MAPK12 SYMPK PTGS2 DDX21 MT2A ST8SIA6 PLAU
CRIM1 HBA1 KNG1 RPL7A MAGED1 CCL2 HMOX1 ADAM10 CX3CR1 COL4A3 HBA2 PCDH1 DECR1 SLC29A3 NACA3P CDH5 RASGRP2 FGF14 KLF7 F2R GSX1 TNFRSF1A CHST2 DNAH8 MADD
TCL1A LAIR2 GAPDH ANG PTGIS ID1 FLT1 FGF13 ZNF85 DDOST SLC7A7 THBS1 MAPK14 OPHN1 S100A13 P2RY2 NACA CDH1 TUBE1 SLC7A6 CGA COL11A2 NFKBIE SLC7A1 AGER
CASK CD34 HMGA2 EIF2AK3 SAA4 SLC38A2 PLCB4 STK25 SEMA5A SLC39A8 ETS1 SLC7A4 PSG5 ECE2 GLO1 SLC39A14 PSMC6 DCTN2 SMPD3 COL11A2P1 SDC4 PPARG HADHA BEND3 RIPK3
HPSE2 ANLN CDC27 COL4A2 MAP4K4 LGR5 LAIR1 EGR1 MALL ABCG2 HLA-E PRCP MAPK8 EGFL7 SNAP91 CD109 EDN1 HRAS C1QB MET BAX CSHL1 CASP9 CREG1 BORA
PDE9A DNTT ABCE1 CD44 RND3 PHB2 SLC39A4 CD1E HADHB IL1A CSH2 GIPR AGPAT2 MMP2 LAMA5 PLG CCN5 PDGFB PRKCA AKT1 NEU3 DNM2 FGF17 CXCR2 CREB1
TIMP1 NOTO IKBKB GIPC1 TNXB PPIG CSK PF4 SELENOS TNFSF15 ITGB3 PNMA1 BCL2 VWF MMP19 KLRC3 WEE1 H2AX ATM ITM2B F10 VASP TNXA BIRC5 TIRAP
TFCP2
